Transcription factor: RAX2 (retina and anterior neural fold homeobox 2)
Species: Homo sapiens
Database: ChEA3 tissue library, all tissues
Content: genes co-expressed with the factor in samples of this tissue

Co-expressed genes (300):
ZNF875, POMGNT1, RPS12P18, FBXO6, RP11-321A17.3, RP11-399E6.2, RP11-464D20.2, NIFK, AC009474.2, TAB1, ETNK1, SFXN2, TCF23, CCDC38, LRRC40, FAM227A, HIC1, NIFKP3, AC008565.1, BSND, RPS8P10, RP11-307A17.2, HTR3B, VWA5B1, ABI3,
OLFML2A, PDE6A, AP006285.1, AP006285.2, RPL36AP21, PPP5D1P, ZNF286A, RP11-515E23.1, RPL31P3, LCLAT1, CCDC198, RP3-499B10.3, ZNF396, ZNF667, RP11-455G16.1, RP1-76C18.1, AC017035.2, ATP5MC2P4, IAH1, ASB18, RP11-386I23.1, RP11-460G11.2, RINL, RPL23AP46, ANKLE1,
USHBP1, GTF2IP7, FOXL2NB, C2orf92, ZNF142, GYG2P1, DYNAP, HCAR1, RP11-15G8.1, CLLU1, LHFPL5, RP11-983G14.3, HTN1, NDUFAF6, ASPA, CARF, AP5S1, AP002962.1, RP11-44F14.1, PLIN5, PCDHGA8, DMBT1L1, ZDHHC15, TRAV23DV6, LRRTM4,
NDUFB2, LINC02898, FER1L5, ZNF430, AP4S1, TERB2, RPL23AP91, ZNF568, CARD14, TMPRSS11BNL, SHE, ARL17B, CFAP92, ZNF814, ZNG1B, SRSF6, SAR1A, ACOXL, PDZD7, ZNF85, F2RL3, AC156455.2, PTBP2, CYB5R5, RAD52,
EFCAB3, FAM9B, ZNF528, FBXW12, TOR1AIP2, ICA1L, CCDC30, ZNF99, LDHAP4, TTC22, THAP5, RNFT2, PRLHR, AL365202.1, POU5F2, TPRXL, LDHAL6CP, INO80C, OLA1P3, ZNF713, LRRC37BP1, IDO2, PCDHB1, CCDC122, RPL23AP96,
CATSPERB, PNLIPP1, ZBTB25, NPAP1, MORN3, SIRT7, ZNF382, TPT1P9, ZNF557, SPATA6L, SYDE2, RSPH3, SAG, NUDT19, RP11-809N15.3, SLC22A25, PATE4, RP11-114G11.3, TMEM52B, P2RX5-TAX1BP3, PCMTD1, ANKS4B, OR7D2, PCDHA4, CNGB1,
RP11-551L14.4, OPRD1, MCF2L2, RP11-226E21.4, HLA-L, SH2D6, CTD-3018O17.5, C1orf56, KCNV1, KCNA7, AGO3, PEAK3, NDUFA9P1, FGD5P1, ZNF14, EFCAB12, LDHAP1, CFL1P1, CPLX4, NCMAP, DDX25, ZNF836, MYT1L, HEATR4, RBM44,
STAG3L2, RPSAP19, PKD1L2, TPTE2P4, AC244489.1, CTC-281F24.3, SLFN12L, RPL27AP, ZNF37A, RP11-465B22.3, PDCD6IPP2, NIM1K, DCAF16, XKR5, BCL11A, ZNF835, RPL23AP17, AC063976.7, RP5-1000K24.2, RPLP0P2, ZNF969P, ZNF385C, SULT1C5P, OTUD6A, RILPL1,
CNOT4, HTRA4, RP11-113D6.10, RPL23AP58, RP11-462B18.1, RPAIN, ANKRD10, ZNF675, RP11-568K15.1, GRM6, TUBGCP4, DMC1, RUNX1T1, KIF6, STRC, AMN1, FFAR4, SYN3, TMEM236, CNOT9, HYKK, RPS12P23, CTD-2521M24.4, YWHAQP5, CCDC27,
EFCAB5, KANSL1L, CEACAM22P, ZNF559, TMEM213, ESYT3, FAAP24, COLEC11, ZNF785, RAB3IP, CTD-2547L16.3, RP11-490K7.4, FAM9C, GTF2IP11, UBE2B, RP1-217P22.2, SOX5, ZNF674, RAB39A, SGSM1, MYCBPAP, THAP12P9, RP4-631H13.6, PLCE1, RP1-168P16.3,
RP11-820K3.3, SLC30A2, ACKR2, RP5-1198O20.5, TCTN2, STK10, ZNF584, ZNF793, RP11-522B15.1, ZNF829, SPMIP8, FADS6, AC002429.5, FBXO48, HIGD2B, CH17-472G23.2, FCSK, AEBP2, ZNF716, PIAS2, L3MBTL1, RP1-138B7.4, RP11-1016B18.1, ADGRD2, RP11-680E19.1,
CHRM5, ZNF555, ZNF419, GALR1, TRIM73, RP11-428G5.7, PPP1CB, HAP1, MRLN, GPALPP1, RGSL1, NUGGC, MTND4P30, UNC79, RP11-57C19.2, CFAP97D1, IFT88, NPIPA8, ZNF233, KCTD19, NXNL2, ABCB9, C2orf81, KLF8, PABPC1P11
